Organism: Homo sapiens
Source: miEAA, miRTarBase mature

microRNAs (50):
hsa-miR-548aj-3p, hsa-miR-548j-3p, hsa-miR-5100, hsa-miR-1343-3p, hsa-miR-2355-5p, hsa-miR-7113-3p, hsa-miR-208a-5p, hsa-miR-30a-5p, hsa-miR-1298-3p, hsa-miR-6792-3p, hsa-miR-548am-3p, hsa-miR-593-3p, hsa-miR-1288-5p, hsa-miR-6756-3p, hsa-miR-27b-5p, hsa-miR-4486, hsa-miR-3074-5p, hsa-miR-6860, hsa-miR-612, hsa-miR-208b-5p, hsa-miR-5582-3p, hsa-miR-339-5p, hsa-miR-4421, hsa-miR-548ah-3p, hsa-miR-5699-3p,
hsa-miR-548aq-3p, hsa-miR-6818-3p, hsa-miR-4691-5p, hsa-miR-548bb-3p, hsa-miR-3942-3p, hsa-miR-6895-3p, hsa-miR-548z, hsa-miR-548ae-3p, hsa-miR-7152-5p, hsa-miR-27a-5p, hsa-miR-3187-5p, hsa-miR-8073, hsa-miR-6749-3p, hsa-miR-548d-3p, hsa-miR-548ac, hsa-miR-378g, hsa-miR-5189-5p, hsa-miR-1285-3p, hsa-miR-548x-3p, hsa-miR-6783-3p, hsa-miR-129-5p, hsa-miR-221-5p, hsa-miR-6728-3p, hsa-miR-548h-3p, hsa-miR-3124-3p

microRNA set: UFM1
